sponge
Homo sapiens, Harmonizome dataset GeneRIF Biological Term Annotations

Set type: biological term
Association: gene-biological term associations from literature-supported statements describing functions of genes
Measurement: association by literature curation

Genes (10):
- FGF2 (fibroblast growth factor 2)
- GDNF (glial cell derived neurotrophic factor)
- KRT4 (keratin 4)
- KRT8 (keratin 8)
- LINC-ROR (long independently transcribed non-coding RNA, regulator of reprogramming)
- MIR145 (microRNA 145)
- MIR15A (microRNA 15a)
- MIR16-1 (microRNA 16-1)
- POU5F1 (POU class 5 homeobox 1)
- POU5F1P4 (POU class 5 homeobox 1 pseudogene 4)
